Anatomy GeneRIF
Organism: Danio rerio
Source: FishEnrichr
Each entry lists genes linked to the term through PubMed papers that mention both.

intermediate hypothalamus: fgf3, pomca, gsx1, cdh6, pcdh19, pcdh17
roof plate: zic1, wnt1, tbx16, foxg1a, tbxta, mycbp2, zic4, foxj1a
reticular formation: mir133b, 192346, robo3, csrp1a, canx, valopa
semicircular canal: hdac1, atp1b3a, ildr1b, slc26a2, adgrg6, vdrb, fgf4, mif
yolk: zbtb16a, ppp1r12a, kif5ba, buc
blastomere: wnt8a, ctnnb1, gpx4a, gpx4b, net1, myo1b, myo1cb
unfertilized egg: npr2, buc, mapk1, mapk3, gper1
auditory epithelial support cell: dlx3b, foxi1, chm, myo6b, ap1b1, atp1a1a.1
fertilized egg: bmp2b, mapk1, mapk3, vrtn, pnrc2, cfdp1
neuron neural crest derived: hdac1, kita, rnf2, ptf1a, erbb3a, chd7, gas7a, sox10
megakaryocyte erythroid progenitor cell: atp5if1a, thpo, pknox1.2, meis1b, gata1a, sparc, gfi1b, gfi1aa
myoblast: isl1a, en1a, nkx2.7, nkx2-5, ddx27, ddx39ab, meox1
odontoblast: ctnnb1, shha, cdh2, jupa, atp2b1a, sp7
motile cell: lurap1, shha, dvl2, her12, foxj1a
ectodermal cell: akt1, gpc4, wnt4, cdh2, tdgf1, foxi1, bmp5
tendon cell: prp, thbs4b, myod1, cyp26b1, selenon, mmp11a, mmp11b, mkxa
paracrine cell: dre-mir-143-1, pth4, cav1, tgfb1a, tgfb3, tgfb1b
neuroepithelial cell: dre-mir-183, itga8, sox3, pcdh15a, sox2, lrp5
neuromast support cell: kremen1, 192346, emx2, cxcl12a, cdkn1bb, sox2, snai1b, vipr2
olfactory epithelial support cell: scn1bb, vdra, irf6, tas1r1, cetn4
pericardial cavity: cyp1a, ahr2, apol1, fgf4, nphs1
pore: mt, cftr, tpcn2, kcnk10a
anterior chamber eye: isl1a, pitx2, myh7, nkx2.7, nkx2-5, prrx1b, ltbp3, pax6b
midbrain hindbrain boundary: gbx2, neurog1, brd2a, gsk3ba, gli1, her11, rnf152, her5
telencephalon diencephalon boundary: foxg1a, lef1, sfrp1a, foxp2, fzd3a, spry1, slit2
zona limitans intrathalamica: irx1b, otx2a, otx2b, pax6a, fez1, shha, wnt3
forebrain midbrain boundary neural plate: lgr6, gbx1, wnt8a, fzd7b, lgr4
forebrain midbrain boundary neural tube: lgr6, gbx1, wnt8a, pax2a, tshz1, lgr4
intervening zone: neurog1, gsk3ba, gli1, her11, her5
